Body Weight
Homo sapiens, Rat Genome Database disease ontology annotations

The mass or quantity of heaviness of an individual. It is expressed by units of pounds or kilograms.

Identifier: DOID:9007633
Synonyms: Body Weights
Parent terms: is a Signs and Symptoms
Child terms with annotated genes: Fetal Weight (1); Overweight (852); Body Weight Changes (222); Birth Weight (30); Thinness (3)
Further genes annotated only to more specific terms: 1011
Evidence codes: EXP inferred from experiment

Genes annotated directly (16):
- BDNF (brain derived neurotrophic factor): EXP from CTD PMID:22344219
- CDKAL1 (CDKAL1 threonylcarbamoyladenosine tRNA methylthiotransferase): EXP from CTD PMID:22344219
- FTO (FTO alpha-ketoglutarate dependent dioxygenase): EXP from CTD PMID:22344219
- GIPR (gastric inhibitory polypeptide receptor): EXP from CTD PMID:22344221
- GNPDA2 (glucosamine-6-phosphate deaminase 2): EXP from CTD PMID:22344219
- GP2 (glycoprotein 2): EXP from CTD PMID:22344219
- HRC (histidine rich calcium binding protein): EXP from CTD PMID:17030629
- KLF9 (KLF transcription factor 9): EXP from CTD PMID:22344221
- MAP2K5 (mitogen-activated protein kinase kinase 5): EXP from CTD PMID:22344219
- MC4R (melanocortin 4 receptor): EXP from CTD PMID:22344219
- PCSK1 (proprotein convertase subtilisin/kexin type 1): EXP from CTD PMID:22344219
- POMC (proopiomelanocortin): EXP from CTD PMID:1316127
- PTN (pleiotrophin): EXP from CTD PMID:36566969
- SEC16B (SEC16 homolog B, endoplasmic reticulum export factor): EXP from CTD PMID:22344219
- TFAP2B (transcription factor AP-2 beta): EXP from CTD PMID:22344219
- WRAP53 (WD repeat containing antisense to TP53): EXP from CTD PMID:31243981
